Organism: Rattus norvegicus
Source: SMPDB, Enrichment Map gene sets
Note: members projected from human orthologs

Genes (11):
Agl Amy2 Gck Gpi Gusb Hk2 Pgm2l1 Pygl Ugdh Ugp2 Ugt2b1

Pathway: Glycogenosis, Type VI. Hers Disease
Identifier: SMP0120838
